Organism: Mus musculus
Source: Mouse Genome Informatics, Mammalian Phenotype annotations of single-gene genotypes

Genes whose perturbation gives this phenotype (6):
- Neurog3 (neurogenin 3): Neurog3<tm1(EGFP)Khk>/Neurog3<tm1(EGFP)Khk> PMID:12080087
- Cckbr (cholecystokinin B receptor): Cckbr<tm1Kpn>/Cckbr<tm1Kpn> PMID:8978369
- Pdx1 (pancreatic and duodenal homeobox 1): Pdx1<tm1.1Stof>/Pdx1<tm1.1Stof> PMID:19487809
- Sec61a1 (SEC61 translocon subunit alpha 1): Sec61a1<m1Gek>/Sec61a1<m1Gek> PMID:19934005
- Mnx1 (motor neuron and pancreas homeobox 1): Mnx1<tm1Jhk>/Mnx1<tm1Jhk> PMID:10471502
- Arx (aristaless related homeobox): Arx<tm1Pgr>/Y PMID:14561778

Further genes annotated to more specific terms (11):
Neurod1, Zfp800, Insm1, Aldh1b1, Onecut1, Glis3, Tle3, Sox9, Betalinc1, Pcsk2, Pax4

Phenotype: abnormal pancreatic delta cell morphology
any structural anomaly of the cells found in the pancreas that secrete somatostatin
Identifier: MP:0005218
Synonyms: abnormal D cells; abnormal pancreatic delta cells; abnormal somatostatin-secreting cell morphology
Parent terms: is a abnormal pancreatic islet morphology
Child terms with annotated genes: abnormal pancreatic delta cell differentiation (1); abnormal pancreatic delta cell number (13)
